eNoSc complex
Sus scrofa, Gene Ontology annotations

A chromatin silencing complex that recruits histone-modifying enzymes and upregulates silencing of rDNA in response to glucose starvation.

Identifier: GO:0061773
Synonyms: energy dependent nucleolar silencing complex
Parent terms: is a chromatin silencing complex; part of nucleolus
Aspect: cellular component
Evidence codes: IBA biological aspect of ancestor; IEA electronic annotation

Genes annotated directly (1):
- RRP8 (ribosomal RNA processing 8): part of, IBA; IEA
